# BENZIDINE

Organism: Homo sapiens
Source: DSigDB
Evidence: PubChem bioassay activity

Targets (4):
- AHR (aryl hydrocarbon receptor): Potency 9.5803 uM; AhR Potency (uM) 10.4614 uM; AhR Potency (uM) 16.395 uM; Potency 61.1306 uM
- NFE2L2 (NFE2 like bZIP transcription factor 2): Ratio Potency (uM) 67.8231 uM
- RACGAP1 (Rac GTPase activating protein 1): IC50 7.39 uM
- PLA2G3 (phospholipase A2 group III)
